dme-miR-315
Drosophila melanogaster, miRecords validated targets

Validated targets (2):
- Axn (Axin): PMID 17989227
- Notum (notum): PMID 17989227
